ZIC4
Homo sapiens, miEAA, miRTarBase mature

microRNAs (11):
hsa-miR-105-5p, hsa-miR-1208, hsa-miR-181b-2-3p, hsa-miR-181b-3p, hsa-miR-335-3p, hsa-miR-4420, hsa-miR-4662a-5p, hsa-miR-653-3p, hsa-miR-6760-3p, hsa-miR-7853-5p, hsa-miR-892a
